Mitochondrial respiratory chain defects
Homo sapiens, Enrichr library DisGeNET

Set type: genes associated with a disease
Resource: https://www.disgenet.org

Genes (17):
MT-ND4L, FBXL4, MT-ND6, MT-ND1, PREPL, MT-ATP6, MT-CO1, MT-ND2, MT-CYB, SLC3A1, MT-CO3, CAMKMT, MT-ND4, PPM1B, NDUFS2, TRMU, MT-ND5
